# immunodeficiency-centromeric instability-facial anomalies syndrome

Organism: Homo sapiens
Source: Rat Genome Database disease ontology annotations
Evidence codes: IAGP association of genotype and phenotype

A syndrome characterized by immunodeficiency, rearrangements in the vicinity of the centromeres of chromosomes 1, 9, and 16 and facial anomalies in most cases.

Genes annotated directly (1):
- DNMT3B (DNA methyltransferase 3 beta): IAGP from ClinVar PMID:10588719; IAGP from ClinVar PMID:17576681; IAGP from ClinVar PMID:24033266; 3 more

Further genes annotated to more specific terms (4):
ZBTB24, CDCA7, LOC130065670, HELLS

Identifier: DOID:0090007
Synonyms: centromeric instability, immunodeficiency syndrome; ICF syndrome; immunodeficiency syndrome, variable
Parent terms: is a autosomal recessive disease; is a primary immunodeficiency disease; is a Chromosome Aberrations; is a Craniofacial Abnormalities
Child terms with annotated genes: immunodeficiency-centromeric instability-facial anomalies syndrome 1 (2); immunodeficiency-centromeric instability-facial anomalies syndrome 2 (1); immunodeficiency-centromeric instability-facial anomalies syndrome 3 (1); immunodeficiency-centromeric instability-facial anomalies syndrome 4 (1)
